GO term: cellular response to nutrient levels
Species: Gallus gallus
Database: Gene Ontology annotations
Description: Any process that results in a change in state or activity of a cell (in terms of movement, secretion, enzyme production, gene expression, etc.) as a result of a stimulus reflecting the presence, absence, or concentration of nutrients.
Identifier: GO:0031669
Parent terms: is a response to nutrient levels; is a cellular response to stimulus
Child terms with annotated genes: cellular response to starvation (100); cellular response to nutrient (16); cellular response to nitrogen levels (4)
Aspect: biological process
Evidence codes: IEA electronic annotation; ISS sequence or structural similarity

Genes annotated directly (2):
- WDR59 (WD repeat domain 59): involved in, IEA; ISS
- WDR24 (WD repeat domain 24): involved in, IEA; ISS

Genes annotated directly: involved in, IEA (13):
CREBBP EIF4G1 EP300 FAM107A LAMTOR1 LAMTOR3 MIOS MTOR OTUD3 PRKAA2 PRKAG1 RPTOR SEH1L

Further genes annotated to more specific terms (105):
A0A8V0YNK0, A0A8V1AFM6, ALB, ASNS, ATF2, ATF4, ATG14, ATG7, ATXN3, AXIN1, BECN1, BHLHA15, BMPR2, BMT2, CARTPT, CLEC16A, DEPDC5, EIF2AK2, EIF2AK3, EIF2AK4, EIF2S1, ELAPOR1, FAS, FES, FLCN,
FOLR1, FOLR3, FOXO1, GABARAPL2, GAS6, GATSL3, GCN1, GPR155, HSPA5, IMPACT, INHBB, ITFG2, JMY, KAT2B, KICS2, KLF10, KPTN, KRT40, LAMP2, LARS, LOC100859819, LRRK2, MAP1LC3B, MAP3K5, MAPK3,
MCU, MLXIPL, MYBBP1A, NCOA3, NFE2L2, NPRL3, NUAK2, OGT, PAK1, PAK2, PAK3, PAK4, PAK6, PCK1, PCSK9, PDK4, PIK3R4, PIM1, PLD1, PLIN2, POSTN, PPARA, PRKAG2, PRKD1, RIPOR1,
RNF152, RPS6KB1, RRAGC, RRAGD, SESN1, SESN2, SESN3, SESN4, SFRP1, SIRT1, SMDT1, SREBF1, SREBF2, STK11, STK24, STK26, SZT2, TBC1D7, TBL2, TFEB, TRIM32, TSC2, VDR, VPS41, WDR45B,
WIPI2, YWHAG, YWHAZ, ZC3H12A, ZFYVE1
